Organism: Homo sapiens
Source: Harmonizome dataset GeneRIF Biological Term Annotations
Set type: biological term
Association: gene-biological term associations from literature-supported statements describing functions of genes
Measurement: association by literature curation

Genes (59):
- ACE (angiotensin I converting enzyme)
- ACTC1 (actin alpha cardiac muscle 1)
- APBA2 (amyloid beta precursor protein binding family A member 2)
- ASMT (acetylserotonin O-methyltransferase)
- CACNA1H (calcium voltage-gated channel subunit alpha1 H)
- CD38 (CD38 molecule)
- CHD8 (chromodomain helicase DNA binding protein 8)
- CNTNAP2 (contactin associated protein 2)
- CNTNAP5 (contactin associated protein family member 5)
- COMT (catechol-O-methyltransferase)
- CTNNB1 (catenin beta 1)
- DRD4 (dopamine receptor D4)
- DRD5 (dopamine receptor D5)
- EFEMP2 (EGF-like fibulin extracellular matrix protein 2)
- FGA (fibrinogen alpha chain)
- FMR1 (fragile X messenger ribonucleoprotein 1)
- GABRA3 (gamma-aminobutyric acid type A receptor subunit alpha3)
- GABRB3 (gamma-aminobutyric acid type A receptor subunit beta3)
- GABRD (gamma-aminobutyric acid type A receptor subunit delta)
- GABRQ (gamma-aminobutyric acid type A receptor subunit theta)
- GPR37 (G protein-coupled receptor 37)
- HOXD11 (homeobox D11)
- HOXD12 (homeobox D12)
- HOXD13 (homeobox D13)
- HTR1B (5-hydroxytryptamine receptor 1B)
- HTR2C (5-hydroxytryptamine receptor 2C)
- IL1RAPL1 (interleukin 1 receptor accessory protein like 1)
- ITGB3 (integrin subunit beta 3)
- MAOA (monoamine oxidase A)
- MECP2 (methyl-CpG binding protein 2)
- MET (MET proto-oncogene, receptor tyrosine kinase)
- MTHFR (methylenetetrahydrofolate reductase)
- MTOR (mechanistic target of rapamycin kinase)
- NGF (nerve growth factor)
- NKX2-5 (NK2 homeobox 5)
- NRXN1 (neurexin 1)
- OTX1 (orthodenticle homeobox 1)
- OXTR (oxytocin receptor)
- PON1 (paraoxonase 1)
- PRICKLE1 (prickle planar cell polarity protein 1)
- PRL (prolactin)
- PRLR (prolactin receptor)
- PRRT2 (proline rich transmembrane protein 2)
- PTEN (phosphatase and tensin homolog)
- RBFOX1 (RNA binding fox-1 homolog 1)
- RELN (reelin)
- RTN4 (reticulon 4)
- SHANK2 (SH3 and multiple ankyrin repeat domains 2)
- SHANK3 (SH3 and multiple ankyrin repeat domains 3)
- SLC6A4 (solute carrier family 6 member 4)
- SOD1 (superoxide dismutase 1)
- SOD2 (superoxide dismutase 2)
- SOD3 (superoxide dismutase 3)
- SYN1 (synapsin I)
- SYN2 (synapsin II)
- TGFB2 (transforming growth factor beta 2)
- TPH2 (tryptophan hydroxylase 2)
- UBE3A (ubiquitin protein ligase E3A)
- XPO1 (exportin 1)

Set: asd
